Relations of Homo sapiens PRSS33 in curated interaction databases, through Pathway Commons

PRSS33 interacts with ANKRD40 (IntAct/BioGRID) [PMID 28514442, 33961781]; APP (BioGRID) [PMID 21832049]; CACNA2D1 (IntAct/BioGRID) [PMID 28514442, 33961781]; CD109 (IntAct/BioGRID) [PMID 28514442, 33961781]; POMC (BioGRID) [PMID 33961781]; SAC3D1 (IntAct/BioGRID) [PMID 28514442, 33961781]; SP3 (BioGRID) [PMID 33961781]; ZZEF1 (IntAct/BioGRID) [PMID 28514442].